immunodeficiency due to a late component of complement deficiency
Homo sapiens, GenCC gene-disease validity submissions

Identifier: MONDO:0015700

Genes (1):
- C8G (complement C8 gamma chain): supportive (autosomal recessive, Orphanet) PMID:22773339
